Organism: Homo sapiens
Source: miEAA, GO Annotations indirect mature

microRNAs (71):
hsa-miR-3153, hsa-miR-15b-5p, hsa-miR-4728-5p, hsa-miR-4253, hsa-miR-6805-5p, hsa-miR-6799-5p, hsa-miR-7106-5p, hsa-miR-6508-3p, hsa-miR-24-3p, hsa-miR-612, hsa-miR-30b-3p, hsa-miR-149-3p, hsa-miR-195-5p, hsa-miR-4505, hsa-miR-6739-5p, hsa-miR-15a-5p, hsa-miR-302c-3p, hsa-miR-520f-3p, hsa-miR-424-5p, hsa-miR-6731-5p, hsa-miR-4779, hsa-miR-6883-5p, hsa-miR-615-3p, hsa-miR-6758-5p, hsa-miR-26b-5p,
hsa-miR-6797-3p, hsa-miR-6779-5p, hsa-miR-6860, hsa-miR-6885-5p, hsa-miR-6076, hsa-miR-4726-5p, hsa-miR-4286, hsa-miR-6766-5p, hsa-miR-6838-5p, hsa-miR-148b-3p, hsa-miR-4738-5p, hsa-miR-6089, hsa-miR-3187-5p, hsa-miR-6721-5p, hsa-miR-148a-3p, hsa-miR-6785-5p, hsa-miR-1273h-5p, hsa-miR-6791-5p, hsa-miR-152-3p, hsa-miR-107, hsa-miR-6783-5p, hsa-miR-8085, hsa-miR-939-3p, hsa-miR-328-5p, hsa-miR-484,
hsa-miR-497-5p, hsa-miR-1233-5p, hsa-miR-3689a-3p, hsa-miR-1285-3p, hsa-miR-3689c, hsa-miR-6733-5p, hsa-miR-6756-5p, hsa-miR-6856-5p, hsa-miR-6862-5p, hsa-miR-331-3p, hsa-miR-6780a-5p, hsa-miR-5189-5p, hsa-miR-4292, hsa-miR-3689b-3p, hsa-miR-6778-5p, hsa-miR-5787, hsa-miR-140-3p, hsa-miR-103a-3p, hsa-miR-4697-3p, hsa-miR-16-5p, hsa-miR-4640-5p

microRNA set: viral life cycle (GO:0019058)
